Organism: Sus scrofa
Source: Gene Ontology annotations
Aspect: biological process
Evidence codes: IEA electronic annotation

Genes annotated directly (2):
- ATN1 (atrophin 1): involved in, IEA
- DLG5 (discs large MAGUK scaffold protein 5): involved in, IEA

Further genes annotated to more specific terms (1):
CRB2

GO term: maintenance of cell polarity
The maintenance of established anisotropic intracellular organization or cell growth patterns.
Identifier: GO:0030011
Parent terms: is a establishment or maintenance of cell polarity
Child terms with annotated genes: maintenance of apical/basal cell polarity (1)
